microRNA set: endoplasmic reticulum exit site (GO:0070971)
Species: Rattus norvegicus
Database: miEAA, GO Annotations indirect mature

microRNAs (2):
rno-miR-17-5p, rno-miR-30a-5p
